Auraptene
Homo sapiens, DSigDB

Evidence: ChEMBL activity

Targets (1):
- HSD17B10 (hydroxysteroid 17-beta dehydrogenase 10): Potency 31622.8 nM
